LRCH1 (Homo sapiens): relations recorded in MSigDB transcription factor motif sets

LRCH1 has its expression controlled by CDX2; NR1H4; REL; RELA; REPIN1.